# chromosome separation

Organism: Macaca mulatta
Source: Gene Ontology annotations
Aspect: biological process
Evidence codes: IEA electronic annotation

The cell cycle process in which paired chromosomes are detached from each other. Chromosome separation begins with the release of cohesin complexes from chromosomes; in budding yeast, this includes the cleavage of cohesin complexes along the chromosome arms, followed by the separation of the centromeric regions. Chromosome separation also includes formation of chromatid axes mediated by condensins, and ends with the disentangling of inter-sister catenation catalyzed by topoisomerase II (topo II).

Genes annotated directly: involved in, IEA (4):
CENATAC RECQL5 SMARCAD1 TOP3A

Further genes annotated to more specific terms (5):
M1AP, ESPL1, TEX14, DIS3L2, NCAPH2

Identifier: GO:0051304
Parent terms: is a cell cycle process; part of chromosome segregation
Child terms with annotated genes: mitotic sister chromatid separation (3); meiotic chromosome separation (2)
